SARAF (Homo sapiens): relations recorded in MSigDB transcription factor motif sets

SARAF has its expression controlled by ATF2; E4F1; ELF2; FOXJ2; SP1.